Organism: Mus musculus
Source: TFLink, small- and large-scale evidence (part 4 of 4)

Targets, continued:
Sema4a, Sema4b, Sema4c, Sema4d, Sema4f, Sema4g, Sema5a, Sema5b, Sema6a, Sema6b, Sema6c, Sema6d, Sema7a, Senp1, Senp2, Senp3, Senp5, Senp6, Senp7, Senp8, Sephs1, Sephs2, Sepsecs, Septin1, Septin10,
Septin11, Septin12, Septin2, Septin3, Septin4, Septin5, Septin7, Septin8, Septin9, Serac1, Serbp1, Serf2, Sergef, Serhl, Serinc1, Serinc2, Serinc3, Serinc4, Serinc5, Serp1, Serp2, Serpina1f, Serpina3f, Serpinb11, Serpinb1a,
Serpinb1c, Serpinb5, Serpinb6a, Serpinb6b, Serpinb7, Serpinb9, Serpinc1, Serpind1, Serpine2, Serpinf1, Serpinh1, Serpini1, Sertad1, Sertad2, Sertad3, Sertad4, Sertm1, Sesn1, Sesn2, Sesn3, Set, Setbp1, Setd1a, Setd1b, Setd2,
Setd3, Setd5, Setd6, Setd7, Setdb2, Setmar, Setx, Sez6, Sez6l, Sez6l2, Sf1, Sf3a1, Sf3a2, Sf3a3, Sf3b1, Sf3b2, Sf3b4, Sfi1, Sfmbt1, Sfmbt2, Sfn, Sfpq, Sfr1, Sfrp1, Sfrp2,
Sfswap, Sft2d1, Sft2d2, Sftpb, Sfxn1, Sfxn2, Sfxn3, Sfxn4, Sfxn5, Sgca, Sgf29, Sgip1, Sgk1, Sgk2, Sgk3, Sgms1, Sgms2, Sgo1, Sgpl1, Sgpp1, Sgsm1, Sgsm2, Sgsm3, Sgta, Sgtb,
Sh2b1, Sh2b3, Sh2d1b1, Sh2d2a, Sh2d3c, Sh2d4b, Sh2d5, Sh2d6, Sh3bgr, Sh3bgrl2, Sh3bgrl3, Sh3bp1, Sh3bp2, Sh3bp4, Sh3bp5, Sh3bp5l, Sh3d19, Sh3gl1, Sh3gl3, Sh3glb1, Sh3glb2, Sh3kbp1, Sh3pxd2a, Sh3pxd2b, Sh3rf1,
Sh3rf2, Sh3rf3, Sh3tc1, Sh3tc2, Sh3yl1, Shank1, Shank2, Sharpin, Shb, Shc1, Shc2, Shc4, Shcbp1l, She, Shf, Shfl, Shisa3, Shisa4, Shisa5, Shisa7, Shisal1, Shisal2a, Shkbp1, Shmt2, Shoc1,
Shoc2, Shox2, Shpk, Shprh, Shroom3, Shtn1, Siah1a, Siah2, Siah3, Sidt1, Sidt2, Sigirr, Siglec1, Siglec15, Siglece, Siglecg, Siglech, Sigmar1, Sik1, Sik2, Sik3, Sike1, Sil1, Sim1, Simc1,
Sin3a, Sin3b, Sinhcaf, Sipa1, Sipa1l1, Sipa1l2, Sipa1l3, Sir2l1, Siral2, Sirpa, Sirpd, Sirt1, Sirt2, Sirt3, Sirt5, Sirt6, Sirt7, Sit1, Six1, Six2, Six4, Six5, Six6, Ska2, Ska3,
Skap1, Skap2, Ski, Skic2, Skic3, Skic8, Skil, Skor1, Skor2, Skp1, Skp2, Sla, Slain1, Slain2, Slamf1, Slamf6, Slamf7, Slamf9, Slbp, Slc10a1, Slc10a6, Slc10a7, Slc11a1, Slc11a2, Slc12a1,
Slc12a2, Slc12a3, Slc12a4, Slc12a5, Slc12a6, Slc12a7, Slc12a8, Slc12a9, Slc13a2, Slc13a3, Slc13a4, Slc13a5, Slc15a1, Slc15a2, Slc15a3, Slc15a4, Slc16a1, Slc16a10, Slc16a11, Slc16a3, Slc16a6, Slc16a7, Slc16a9, Slc17a5, Slc17a7,
Slc17a9, Slc18a2, Slc19a1, Slc19a2, Slc1a1, Slc1a2, Slc1a4, Slc1a5, Slc1a6, Slc20a1, Slc20a2, Slc22a12, Slc22a14, Slc22a15, Slc22a20, Slc22a21, Slc22a23, Slc22a4, Slc22a5, Slc23a2, Slc23a4, Slc24a2, Slc24a4, Slc25a1, Slc25a10,
Slc25a11, Slc25a12, Slc25a15, Slc25a16, Slc25a17, Slc25a19, Slc25a20, Slc25a22, Slc25a23, Slc25a25, Slc25a26, Slc25a27, Slc25a28, Slc25a29, Slc25a3, Slc25a30, Slc25a32, Slc25a33, Slc25a36, Slc25a37, Slc25a39, Slc25a4, Slc25a40, Slc25a41, Slc25a42,
Slc25a44, Slc25a45, Slc25a46, Slc25a51, Slc25a53, Slc26a10, Slc26a11, Slc26a2, Slc26a6, Slc26a9, Slc27a2, Slc27a3, Slc27a4, Slc28a1, Slc29a1, Slc29a2, Slc29a3, Slc29a4, Slc2a13, Slc2a3, Slc2a4, Slc2a6, Slc2a7, Slc2a8, Slc2a9,
Slc30a10, Slc30a3, Slc30a4, Slc30a5, Slc30a6, Slc30a7, Slc30a9, Slc31a1, Slc31a2, Slc33a1, Slc33a2, Slc34a2, Slc35a1, Slc35a3, Slc35a5, Slc35b1, Slc35b2, Slc35b4, Slc35c1, Slc35d1, Slc35d2, Slc35d3, Slc35e1, Slc35e2, Slc35e3,
Slc35e4, Slc35f4, Slc35f5, Slc35f6, Slc35g3, Slc35h1, Slc36a1, Slc36a3, Slc37a1, Slc37a2, Slc37a3, Slc37a4, Slc38a1, Slc38a10, Slc38a11, Slc38a12, Slc38a2, Slc38a3, Slc38a6, Slc38a8, Slc38a9, Slc39a10, Slc39a11, Slc39a12, Slc39a13,
Slc39a14, Slc39a2, Slc39a3, Slc39a5, Slc39a6, Slc39a7, Slc39a8, Slc39a9, Slc3a2, Slc41a1, Slc41a2, Slc43a1, Slc43a2, Slc43a3, Slc44a1, Slc44a2, Slc44a3, Slc44a4, Slc45a1, Slc45a3, Slc45a4, Slc46a1, Slc47a2, Slc48a1, Slc49a4,
Slc4a1, Slc4a11, Slc4a1ap, Slc4a2, Slc4a3, Slc4a4, Slc4a5, Slc4a7, Slc4a8, Slc50a1, Slc52a2, Slc52a3, Slc5a1, Slc5a10, Slc5a11, Slc5a2, Slc5a3, Slc5a4b, Slc5a6, Slc5a9, Slc60a1, Slc60a2a, Slc60a2b, Slc61a1, Slc66a1,
Slc66a2, Slc66a3, Slc67a1, Slc67a2, Slc68a1, Slc68a2, Slc6a12, Slc6a13, Slc6a17, Slc6a2, Slc6a21, Slc6a3, Slc6a6, Slc6a7, Slc6a8, Slc6a9, Slc72a1, Slc7a1, Slc7a10, Slc7a14, Slc7a15, Slc7a3, Slc7a4, Slc7a5, Slc7a6,
Slc7a6os, Slc7a7, Slc7a9, Slc8a1, Slc8a2, Slc8a3, Slc8b1, Slc9a1, Slc9a5, Slc9a7, Slc9a8, Slc9a9, Slc9d1, Slco2a1, Slco2b1, Slco4a1, Slco4c1, Slco5a1, Slco6c1, Slf1, Slf2, Slfn5, Slit1, Slitrk5, Slk,
Slpi, Sltm, Slu7, Slx1b, Slx4, Slx4ip, Slx9, Smad1, Smad2, Smad3, Smad4, Smad5, Smad6, Smad7, Smad9, Smagp, Smap1, Smap2, Smarca1, Smarca4, Smarca5, Smarcal1, Smarcc1, Smarcd1, Smarcd2,
Smarcd3, Smarce1, Smc1a, Smc1b, Smc3, Smc4, Smc5, Smc6, Smchd1, Smco2, Smco4, Smdt1, Smg1, Smg5, Smg6, Smg7, Smg8, Smg9, Smim1, Smim11, Smim12, Smim13, Smim14, Smim18, Smim19,
Smim20, Smim22, Smim24, Smim29, Smim33, Smim35, Smim41, Smim45, Smim5, Smim8, Smn1, Smndc1, Smo, Smoc1, Smox, Smpd1, Smpd2, Smpd3, Smpd4, Smpd5, Smpdl3b, Smtn, Smtnl1, Smtnl2, Smu1,
Smurf2, Smyd2, Smyd4, Smyd5, Snai1, Snai2, Snai3, Snap25, Snap29, Snap47, Snap91, Snapc1, Snapc2, Snapc3, Snapc4, Snapc5, Snapin, Sncaip, Sncb, Snd1, Sned1, Snhg16, Snip1, Snn, Snph,
Snrk, Snrnp200, Snrnp40, Snrnp48, Snrnp70, Snrpa, Snrpa1, Snrpc, Snrpd1, Snrpd2, Snrpd3, Snrpe, Snrpg, Snta1, Sntb1, Sntn, Snu13, Snupn, Snw1, Snx1, Snx10, Snx11, Snx12, Snx14, Snx15,
Snx16, Snx17, Snx18, Snx19, Snx2, Snx20, Snx21, Snx22, Snx25, Snx27, Snx29, Snx3, Snx30, Snx32, Snx33, Snx5, Snx6, Snx8, Snx9, Soat2, Sobp, Socs1, Socs2, Socs3, Socs4,
Socs5, Socs6, Socs7, Sod1, Sod2, Son, Sorbs1, Sorbs2, Sorcs2, Sord, Sorl1, Sort1, Sos2, Sowaha, Sowahb, Sowahc, Sox12, Sox13, Sox15, Sox17, Sox30, Sox4, Sox6, Sox7, Sox8,
Sp1, Sp100, Sp110, Sp140l2, Sp2, Sp3, Sp4, Sp6, Spaca6, Spaca7b, Spaca9, Spag1, Spag17, Spag4, Spag5, Spag9, Sparcl1, Spast, Spata1, Spata13, Spata16, Spata19, Spata2, Spata20, Spata24,
Spata25, Spata31e2, Spata32, Spata33, Spata6, Spata6l, Spata7, Spatc1, Spats1, Spc24, Spcs1, Spcs2, Spdef, Spdl1, Spdye4b, Specc1, Specc1l, Speer4b, Spef1, Speg, Spg11, Spg21, Spg7, Sphk1, Sphk2,
Spi1, Spib, Spice1, Spin1, Spindoc, Spink10, Spink14, Spink4, Spink8, Spint1, Spint2, Spire1, Spire2, Spmap2l, Spmip11, Spmip2, Spmip6, Spmip7, Spn, Spns1, Spns2, Spns3, Spo11, Spocd1, Spock1,
Spock2, Spon2, Spop, Spopl, Spout1, Sppl2a, Sppl2b, Sppl2c, Sppl3, Spr, Spred1, Spred2, Spred3, Spring1, Sprn, Sprr2k, Spry2, Spry4, Spryd3, Spryd4, Spryd7, Spsb1, Spsb3, Spsb4, Sptan1,
Sptb, Sptbn1, Sptbn4, Sptlc1, Sptlc2, Sptssa, Sptssb, Spty2d1, Sqle, Sqor, Sra1, Srbd1, Src, Srcap, Srcin1, Srd5a1, Srd5a2, Srd5a3, Srebf1, Srebf2, Srek1ip1, Srf, Srfbp1, Srgap1, Srgap2,
Srgap3, Srgn, Sri, Srl, Srm, Srp14, Srp19, Srp68, Srp9, Srpk1, Srpk2, Srpk3, Srpra, Srr, Srrd, Srrm1, Srrm2, Srrm3, Srrm4, Srrt, Srsf1, Srsf10, Srsf11, Srsf12, Srsf2,
Srsf3, Srsf4, Srsf5, Srsf6, Srsf7, Srsf9, Srxn1, Ss18l1, Ss18l2, Ssb, Ssbp1, Ssbp2, Ssbp3, Ssbp4, Ssc4d, Ssc5d, Ssh1, Ssh2, Ssmem1, Ssna1, Sspn, Sspo, Ssr1, Ssr3, Ssrp1,
Sst, Sstr4, Sstr5, Ssu72, Ssx2ip, St13, St14, St18, St3gal1, St3gal2, St3gal3, St3gal5, St3gal6, St6gal1, St6galnac2, St6galnac3, St6galnac4, St6galnac6, St7, St7l, St8sia1, St8sia4, St8sia5, St8sia6, Stab1,
Stab2, Stac2, Stac3, Stag1, Stag2, Stam, Stam2, Stambpl1, Stard10, Stard13, Stard3, Stard3nl, Stard4, Stard6, Stard7, Stard9, Stat3, Stat5a, Stat5b, Stat6, Stau1, Stau2, Stbd1, Steap3, Steap4,
Stil, Stim1, Stim2, Stimate, Stk10, Stk11, Stk11ip, Stk16, Stk17b, Stk24, Stk25, Stk26, Stk3, Stk32a, Stk32b, Stk32c, Stk33, Stk35, Stk38, Stk38l, Stk39, Stk4, Stk40, Stkld1, Stmn1,
Stmn4, Stmnd1, Stn1, Stom, Stoml1, Stoml2, Stoml3, Ston1, Ston2, Stox1, Stpg1, Stpg2, Strada, Stradb, Strap, Strbp, Strc, Strip1, Strip2, Strn, Strn3, Strn4, Stt3a, Stt3b, Stum,
Stx12, Stx16, Stx17, Stx18, Stx1a, Stx2, Stx4a, Stx5a, Stx6, Stx7, Stx8, Stxbp1, Stxbp2, Stxbp3, Stxbp5, Stxbp6, Styk1, Styx, Styxl1, Styxl2, Sub1, Sucla2, Suclg1, Suclg2, Sucnr1,
Suco, Suds3, Sufu, Sugct, Sugp1, Sugp2, Sugt1, Sulf1, Sult1d1, Sult2a6, Sult2b1, Sult3a2, Sult4a1, Sult6b1, Sumf1, Sumf2, Sumo1, Sumo2, Sun1, Sun2, Suox, Supt16, Supt20, Supt3, Supt4a,
Supt5, Supt7l, Supv3l1, Surf1, Surf4, Surf6, Susd1, Susd2, Susd3, Susd4, Susd6, Suv39h2, Suz12, Sv2a, Sv2b, Sv2c, Svep1, Svil, Svip, Svop, Svopl, Swap70, Swi5, Swsap1, Swt1,
Sybu, Syce1, Syce2, Syde1, Syde2, Syf2, Syk, Sympk, Syn1, Syn3, Sync, Syncrip, Syndig1l, Syne2, Syne3, Syne4, Syngap1, Syngr2, Syngr4, Synj1, Synj2, Synj2bp, Synm, Synpo, Synpo2,
Synpo2l, Synrg, Syp, Sypl1, Sys1, Syt1, Syt11, Syt12, Syt15, Syt16, Syt3, Syt4, Syt5, Syt7, Syt8, Sytl1, Syvn1, Szrd1, Szt2, Taar4, Taar6, Tab1, Tab2, Tab3, Tac4,
Tacc1, Tacc2, Tacc3, Taco1, Tada2a, Tada2b, Tada3, Taf10, Taf11, Taf12, Taf13, Taf15, Taf1a, Taf1d, Taf3, Taf4, Taf4b, Taf5, Taf5l, Taf6, Taf6l, Taf8, Taf9, Tafa2, Tafa3,
Tagln, Tagln2, Tagln3, Tal1, Taldo1, Tamalin, Tamm41, Tanc1, Tanc2, Tango2, Tango6, Tank, Taok1, Taok2, Taok3, Tap1, Tap2, Tapbp, Tapbpl, Tapt1, Tarbp1, Tarbp2, Tardbp, Tars1, Tars2,
Tars3, Tas1r1, Tas1r2, Tas1r3, Tas2r119, Tasor, Tasor2, Tasp1, Tatdn2, Tatdn3, Tax1bp1, Tax1bp3, Taz, Tbata, Tbc1d1, Tbc1d10a, Tbc1d10b, Tbc1d10c, Tbc1d12, Tbc1d13, Tbc1d14, Tbc1d15, Tbc1d16, Tbc1d17, Tbc1d2,
Tbc1d20, Tbc1d22a, Tbc1d22b, Tbc1d23, Tbc1d24, Tbc1d2b, Tbc1d30, Tbc1d31, Tbc1d32, Tbc1d4, Tbc1d5, Tbc1d7, Tbc1d8, Tbc1d9, Tbc1d9b, Tbca, Tbcb, Tbcc, Tbccd1, Tbcd, Tbce, Tbcel, Tbck, Tbk1, Tbkbp1,
Tbl1x, Tbl1xr1, Tbl2, Tbl3, Tbp, Tbpl1, Tbrg4, Tbx19, Tbx3, Tbx4, Tbx6, Tbxa2r, Tc2n, Tcea1, Tcea2, Tcea3, Tceanc, Tceanc2, Tcerg1, Tcf12, Tcf15, Tcf19, Tcf20, Tcf25, Tcf3,
Tcf4, Tcf7, Tcf7l2, Tchp, Tcirg1, Tcof1, Tcp1, Tcp11l1, Tcp11l2, Tcta, Tctn3, Tdg, Tdp1, Tdp2, Tdpoz4, Tdrd3, Tdrd7, Tdrd9, Tdrkh, Tdrp, Tead2, Tead3, Tec, Tecpr1, Tecpr2,
Tecr, Tecta, Tedc1, Tedc2, Teddm2, Tef, Tefm, Tek, Tekt1, Tekt2, Telo2, Ten1, Tenm2, Tenm3, Tenm4, Tent4a, Tent4b, Tent5a, Tent5b, Tent5c, Tep1, Tepsin, Terb1, Terf1, Terf2,
Tes, Tesc, Tesk1, Tesk2, Tesmin, Tet3, Tex10, Tex14, Tex15, Tex16, Tex2, Tex21, Tex22, Tex261, Tex264, Tex29, Tex35, Tex36, Tex44, Tex50, Tex52, Tex9, Tfam, Tfap2c, Tfap4,
Tfb1m, Tfb2m, Tfcp2, Tfcp2l1, Tfdp1, Tfdp2, Tfe3, Tfeb, Tfec, Tff2, Tfg, Tfip11, Tfpi2, Tfpt, Tfr2, Tfrc, Tg, Tgfa, Tgfb1, Tgfb2, Tgfbr1, Tgfbr2, Tgfbr3l, Tgfbrap1, Tgif1,
Tgif2, Tgm1, Tgs1, Tgtp1, Tgtp2, Th, Tha1, Thada, Thap1, Thap11, Thap12, Thap2, Thap3, Thap4, Thap7, Thbs2, Thbs3, Thbs4, Them4, Them6, Them7, Thg1l, Thnsl1, Thnsl2, Thoc1,
Thoc2, Thoc2l, Thoc3, Thoc6, Thoc7, Thop1, Thra, Thrap3, Thrb, Thsd1, Thsd4, Thsd7a, Thsd7b, Thumpd3, Thyn1, Tial1, Tiam1, Tiam2, Ticam1, Ticrr, Tifab, Tigar, Tigd2, Tigd5, Timcc,
Timd4, Timeless, Timm10b, Timm13, Timm17a, Timm17b, Timm21, Timm29, Timm44, Timm50, Timm8a2, Timm9, Timmdc1, Timp1, Timp2, Timp3, Tinagl1, Tinf2, Tiparp, Tipin, Tiprl, Tjap1, Tjp1, Tjp2, Tjp3,
Tk1, Tk2, Tkfc, Tkt, Tktl2, Tlcd1, Tlcd2, Tlcd3a, Tlcd3b, Tlcd4, Tle1, Tle2, Tle3, Tle4, Tle6, Tlk1, Tlk2, Tll2, Tln1, Tln2, Tlnrd1, Tlr1, Tlr2, Tlr4, Tlr8,
Tlx2, Tlx3, Tm2d2, Tm2d3, Tm4sf5, Tm6sf1, Tm7sf3, Tm9sf1, Tm9sf2, Tm9sf3, Tm9sf4, Tma16, Tmbim1, Tmbim4, Tmbim6, Tmc3, Tmc4, Tmc5, Tmc6, Tmc7, Tmc8, Tmcc1, Tmcc2, Tmcc3, Tmco1,
Tmco5a, Tmco5b, Tmco6, Tmed1, Tmed2, Tmed3, Tmed4, Tmed5, Tmed6, Tmed7, Tmed8, Tmed9, Tmeff1, Tmem102, Tmem106b, Tmem106c, Tmem107, Tmem108, Tmem109, Tmem115, Tmem116, Tmem119, Tmem120a, Tmem120b, Tmem121,
Tmem121b, Tmem123, Tmem126b, Tmem127, Tmem128, Tmem129, Tmem130, Tmem131, Tmem131l, Tmem132a, Tmem132b, Tmem132c, Tmem132e, Tmem135, Tmem138, Tmem140, Tmem143, Tmem14c, Tmem150b, Tmem150c, Tmem151a, Tmem154, Tmem156, Tmem161a, Tmem161b,
Tmem163, Tmem164, Tmem167, Tmem167b, Tmem168, Tmem169, Tmem170, Tmem170b, Tmem171, Tmem175, Tmem176a, Tmem176b, Tmem179, Tmem179b, Tmem18, Tmem182, Tmem183a, Tmem184a, Tmem184b, Tmem184c, Tmem185b, Tmem186, Tmem19, Tmem191, Tmem192,
Tmem196, Tmem198, Tmem201, Tmem203, Tmem204, Tmem205, Tmem208, Tmem209, Tmem210, Tmem214, Tmem216, Tmem217, Tmem217b, Tmem218, Tmem219, Tmem220, Tmem221, Tmem222, Tmem223, Tmem229a, Tmem229b, Tmem230, Tmem232, Tmem234, Tmem237,
Tmem238l, Tmem243, Tmem245, Tmem248, Tmem253, Tmem255a, Tmem258, Tmem259, Tmem26, Tmem260, Tmem263, Tmem265, Tmem266, Tmem267, Tmem268, Tmem270, Tmem271rt, Tmem33, Tmem35b, Tmem39a, Tmem39b, Tmem40, Tmem41a, Tmem43, Tmem44,
Tmem45b, Tmem50a, Tmem50b, Tmem51, Tmem52, Tmem53, Tmem59, Tmem59l, Tmem60, Tmem62, Tmem63a, Tmem63b, Tmem63c, Tmem64, Tmem65, Tmem67, Tmem68, Tmem69, Tmem71, Tmem72, Tmem74b, Tmem79, Tmem80, Tmem82, Tmem87a,
Tmem87b, Tmem8b, Tmem9, Tmem91, Tmem94, Tmem95, Tmem97, Tmem98, Tmem9b, Tmf1, Tmie, Tmigd1, Tmod1, Tmod4, Tmpo, Tmprss11b, Tmprss13, Tmprss2, Tmprss3, Tmprss6, Tmsb4x, Tmt1a, Tmt1a2, Tmtc1, Tmtc2,
Tmtc3, Tmub1, Tmx1, Tmx2, Tmx3, Tmx4, Tnfaip1, Tnfaip2, Tnfaip3, Tnfaip8, Tnfrsf11a, Tnfrsf12a, Tnfrsf13b, Tnfrsf13c, Tnfrsf14, Tnfrsf19, Tnfrsf1a, Tnfrsf1b, Tnfrsf21, Tnfrsf22, Tnfrsf23, Tnfrsf26, Tnfrsf9, Tnfsf11, Tnfsf13,
Tnfsf8, Tnik, Tnip1, Tnip2, Tnip3, Tnk1, Tnk2, Tnks, Tnks2, Tnn, Tnnc2, Tnni1, Tnni2, Tnni3, Tnnt1, Tnnt2, Tnnt3, Tnp2, Tnpo1, Tnpo2, Tnpo3, Tnr, Tnrc18, Tnrc6a, Tnrc6b,
Tnrc6c, Tns1, Tns2, Tns3, Tnxb, Tob1, Tob2, Toe1, Togaram1, Togaram2, Tollip, Tom1l1, Tom1l2, Tomm20, Tomm22, Tomm34, Tomm40, Tomm40l, Tomm5, Tomm6, Tomm70a, Tomt, Top1, Top1mt, Top2a,
Top2b, Top3b, Topaz1, Topbp1, Topors, Tor1aip1, Tor1aip2, Tor1b, Tor2a, Tor4a, Tox, Tox2, Tox3, Tox4, Tpcn1, Tpd52, Tpd52l2, Tpgs2, Tpi1, Tpk1, Tpm1, Tpm2, Tpm3, Tpm4, Tpmt,
Tpo, Tpp2, Tppp, Tppp3, Tpr, Tpra1, Tprg1, Tprkb, Tprn, Tpsg1, Tpst1, Tpst2, Tpt1, Tpx2, Tra2b, Trabd, Trabd2b, Trac, Traf1, Traf3, Traf3ip2, Traf3ip3, Traf4, Traf5, Traf6,
Traf7, Trafd1, Traip, Traj23, Traj24, Traj4, Traj40, Traj43, Traj45, Traj46, Traj56, Traj58, Trak1, Trak2, Tram1, Tram1l1, Trap1, Trappc1, Trappc10, Trappc11, Trappc13, Trappc14, Trappc2, Trappc2b, Trappc2l,
Trappc3, Trappc3l, Trappc4, Trappc6a, Trappc6b, Trappc8, Trappc9, Trarg1, Trav14-1, Trav2, Trbj1-4, Trbj1-5, Trbj1-6, Trbj1-7, Trbv1, Trbv12-1, Trbv16, Trbv19, Trbv23, Trcg1, Trdj1, Trdv5, Treh, Trem1, Trem2,
Treml1, Treml2, Treml4, Trex1, Triap1, Trib1, Trib2, Trib3, Trim11, Trim13, Trim14, Trim15, Trim16, Trim2, Trim23, Trim24, Trim25, Trim26, Trim27, Trim28, Trim29, Trim3, Trim30d, Trim35, Trim37,
Trim39, Trim40, Trim41, Trim44, Trim45, Trim46, Trim47, Trim50, Trim55, Trim56, Trim59, Trim6, Trim62, Trim63, Trim66, Trim7, Trim8, Trim80, Trim9, Trio, Triobp, Trip10, Trip11, Trip12, Trip13,
Trip4, Trip6, Trir, Trit1, Trmo, Trmt1, Trmt10a, Trmt10c, Trmt11, Trmt112, Trmt13, Trmt1l, Trmt2a, Trmt44, Trmt6, Trmt61a, Trmt9b, Trmu, Trnau1ap, Trnp1, Trnt1, Troap, Trp53, Trp53bp1, Trp53bp2,
Trp53i11, Trp53i13, Trp53inp1, Trp53inp2, Trp53rka, Trp53rkb, Trp73, Trpa1, Trpc1, Trpc2, Trpc3, Trpc4, Trpc4ap, Trpc5, Trpm1, Trpm2, Trpm3, Trpm5, Trpm7, Trpm8, Trps1, Trpt1, Trpv2, Trpv4, Trrap,
Trub1, Trub2, Try4, Tsacc, Tsc1, Tsc22d1, Tsc22d2, Tsc22d3, Tsc22d4, Tsen15, Tsen2, Tsen34, Tsen54, Tsfm, Tsga10, Tsga13, Tshr, Tshz1, Tshz3, Tsks, Tsku, Tsn, Tsnax, Tsnaxip1, Tspan10,
Tspan12, Tspan13, Tspan14, Tspan17, Tspan2, Tspan3, Tspan32, Tspan33, Tspan4, Tspan5, Tspan9, Tspear, Tspo, Tspo2, Tspoap1, Tspyl1, Tspyl2, Tspyl4, Tspyl5, Tsr1, Tsr3, Tssc4, Tssk3, Tssk6, Tst,
Tstd1, Tstd2, Tstd3, Ttbk1, Ttbk2, Ttc1, Ttc13, Ttc14, Ttc16, Ttc17, Ttc19, Ttc21a, Ttc21b, Ttc23, Ttc24, Ttc27, Ttc28, Ttc3, Ttc32, Ttc33, Ttc34, Ttc38, Ttc39a, Ttc39b, Ttc39c,
Ttc39d, Ttc4, Ttc41, Ttc6, Ttc7, Ttc7b, Ttc9, Ttc9c, Ttf1, Ttf2, Tti2, Ttk, Ttll1, Ttll10, Ttll11, Ttll12, Ttll13, Ttll4, Ttll5, Ttll6, Ttll7, Ttll9, Ttn, Ttpal, Ttyh1,
Ttyh2, Ttyh3, Tub, Tuba1a, Tuba1b, Tuba4a, Tubb2a, Tubb2b, Tubb3, Tubb4b, Tubb5, Tubb6, Tubd1, Tube1, Tubg1, Tubg2, Tubgcp2, Tubgcp3, Tubgcp4, Tubgcp6, Tufm, Tulp2, Tulp3, Tulp4, Tusc1,
Tusc2, Tusc3, Tut1, Tut4, Tut7, Tvp23a, Tvp23b, Twf2, Twist1, Twnk, Twsg1, Txlna, Txlnb, Txlng, Txn1, Txn2, Txndc11, Txndc12, Txndc15, Txndc16, Txndc17, Txndc2, Txndc5, Txndc9, Txnip,
Txnl1, Txnl4a, Txnl4b, Txnrd2, Txnrd3, Tyk2, Tymp, Tyms, Tyro3, Tyrobp, Tysnd1, Tyw1, Tyw5, U2af1, U2af1l4, U2af2, U2surp, Uaca, Uap1, Uap1l1, Uba3, Uba5, Uba52, Uba6, Uba7,
Ubac1, Ubac2, Ubald1, Ubald2, Ubap1, Ubap2, Ubap2l, Ubash3b, Ubb, Ubc, Ube2a, Ube2b, Ube2d1, Ube2d2a, Ube2d3, Ube2e1, Ube2e2, Ube2e3, Ube2f, Ube2g1, Ube2g2, Ube2h, Ube2i, Ube2j1, Ube2j2,
Ube2k, Ube2m, Ube2n, Ube2o, Ube2q1, Ube2q2, Ube2s, Ube2t, Ube2v1, Ube2w, Ube2z, Ube3a, Ube3b, Ube3c, Ube4a, Ube4b, Ubfd1, Ubiad1, Ubl3, Ubl4b, Ubl7, Ublcp1, Ubn1, Ubn2, Ubp1,
Ubqln1, Ubqln2, Ubqln4, Ubr1, Ubr2, Ubr3, Ubr4, Ubr5, Ubr7, Ubtd1, Ubtd2, Ubxn1, Ubxn10, Ubxn11, Ubxn2a, Ubxn4, Ubxn6, Ubxn7, Ubxn8, Uchl1, Uchl3, Uchl5, Uck1, Uck2, Uckl1,
Ucn2, Ucp1, Ucp2, Ucp3, Uevld, Ufd1, Ufl1, Ufm1, Ufsp1, Ufsp2, Ugdh, Uggt1, Uggt2, Ugp2, Ugt1a6a, Ugt1a8, Ugt2a2, Ugt2b36, Ugt8a, Uhrf1, Uhrf2, Uimc1, Ulk1, Ulk2, Ulk3,
Ulk4, Umad1, Umod, Umodl1, Umps, Unc119, Unc119b, Unc13a, Unc13b, Unc13c, Unc13d, Unc45a, Unc50, Unc5a, Unc5c, Unc5cl, Unc79, Unc93b1, Uncx, Ung, Unk, Unkl, Uox, Upf1, Upf2,
Upf3a, Upf3b, Upk1a, Upk2, Upk3a, Upk3b, Upk3bl, Upp2, Uqcc1, Uqcc2, Uqcc4, Uqcc5, Uqcc6, Uqcr10, Uqcrc1, Uqcrc2, Uqcrh, Uqcrq, Urb1, Urb2, Urgcp, Urm1, Urod, Uros, Usb1,
Usf1, Usf2, Usf3, Ush2a, Uso1, Usp1, Usp10, Usp12, Usp15, Usp16, Usp18, Usp19, Usp2, Usp20, Usp21, Usp22, Usp24, Usp25, Usp28, Usp3, Usp30, Usp31, Usp32, Usp33, Usp34,
Usp35, Usp36, Usp37, Usp38, Usp39, Usp4, Usp40, Usp42, Usp43, Usp44, Usp45, Usp46, Usp47, Usp48, Usp49, Usp5, Usp53, Usp6nl, Usp8, Usp9x, Uspl1, Ust, Utp11, Utp14b, Utp15,
Utp18, Utp20, Utp25, Utp3, Utp4, Utp6, Utrn, Uvrag, Uvssa, Uxs1, Vac14, Vamp1, Vamp2, Vamp3, Vamp4, Vamp8, Vangl1, Vangl2, Vapa, Vapb, Vars1, Vars2, Vash1, Vash2, Vasp,
Vav1, Vav2, Vav3, Vax1, Vcam1, Vcan, Vcf1, Vcl, Vcp, Vcpip1, Vcpkmt, Vdac1, Vdac2, Vdac3, Vegfa, Vegfc, Vezf1, Vgf, Vgll3, Vgll4, Vhl, Vill, Vim, Vinac1, Vipas39,
Vipr1, Virma, Vit, Vkorc1, Vkorc1l1, Vma12, Vma21, Vma22, Vmac, Vmn1r1, Vmn1r234, Vmn1r4, Vmn1r45, Vmn1r56, Vmn2r106, Vmn2r2, Vmn2r26, Vmn2r27, Vmn2r87, Vmo1, Vmp1, Vopp1, Vpreb1a, Vpreb1b, Vpreb3,
Vps11, Vps13a, Vps13b, Vps13d, Vps16, Vps18, Vps25, Vps26a, Vps26c, Vps28, Vps29, Vps33a, Vps33b, Vps35l, Vps36, Vps37a, Vps37b, Vps37c, Vps37d, Vps39, Vps41, Vps45, Vps4a, Vps4b, Vps51,
Vps52, Vps53, Vps54, Vps72, Vps8, Vps9d1, Vrk2, Vrk3, Vrtn, Vsig10, Vsir, Vsnl1, Vstm2a, Vta1, Vti1a, Vti1b, Vtn, Vwa1, Vwa3a, Vwa3b, Vwa5b1, Vwa5b2, Vwa8, Vwf, Wac,
Wap, Wapl, Wars1, Was, Wasf1, Wasf2, Washc1, Washc3, Washc4, Washc5, Wasl, Wbp1, Wbp11, Wbp1l, Wbp2, Wdfy1, Wdfy2, Wdfy3, Wdfy4, Wdhd1, Wdpcp, Wdr1, Wdr11, Wdr13, Wdr17,
Wdr18, Wdr19, Wdr25, Wdr26, Wdr3, Wdr31, Wdr33, Wdr35, Wdr37, Wdr38, Wdr4, Wdr41, Wdr43, Wdr44, Wdr45b, Wdr46, Wdr47, Wdr5, Wdr53, Wdr54, Wdr59, Wdr6, Wdr62, Wdr64, Wdr7,
Wdr70, Wdr72, Wdr73, Wdr75, Wdr76, Wdr77, Wdr81, Wdr82, Wdr86, Wdr89, Wdr90, Wdr93, Wdsub1, Wdtc1, Wee1, Wfdc10, Wfdc15a, Wfdc21, Wfdc3, Wfdc9, Wfikkn2, Wfs1, Whamm, Whr1, Whrn,
Wif1, Wipf1, Wipf2, Wipf3, Wipi1, Wipi2, Wiz, Wnk1, Wnk2, Wnk4, Wnt1, Wnt10a, Wnt10b, Wnt11, Wnt2, Wnt2b, Wnt3, Wnt3a, Wnt4, Wnt5b, Wnt8b, Wnt9a, Wrap53, Wrap73, Wrnip1,
Wsb1, Wsb2, Wscd2, Wtap, Wwc1, Wwc2, Wwox, Wwp1, Wwp2, Xcl1, Xdh, Xiap, Xirp1, Xk, Xkr4, Xkr5, Xkr7, Xndc1, Xntrpc, Xpa, Xpc, Xpnpep1, Xpnpep3, Xpo1, Xpo5,
Xpo6, Xpot, Xpr1, Xrcc1, Xrcc3, Xrcc4, Xrcc5, Xrcc6, Xrn2, Xrra1, Xtbd1, Xxylt1, Xylt1, Xylt2, Yae1d1, Yap1, Yars1, Yars2, Ybey, Ybx1, Ybx2, Ydjc, Yeats2, Yeats4, Yes1,
Yif1b, Yipf1, Yipf2, Yipf3, Yipf5, Yjefn3, Yju2, Yju2b, Ykt6, Ylpm1, Yme1l1, Yod1, Ypel1, Ypel2, Ypel3, Ypel4, Ypel5, Yrdc, Ythdc1, Ythdf1, Ythdf2, Ythdf3, Ywhab, Ywhae, Ywhag,
Ywhah, Ywhaq, Ywhaz, Yy1, Zan, Zap70, Zbbx, Zbed4, Zbed6, Zbp1, Zbtb1, Zbtb10, Zbtb11, Zbtb12, Zbtb14, Zbtb17, Zbtb18, Zbtb20, Zbtb21, Zbtb22, Zbtb24, Zbtb25, Zbtb26, Zbtb3, Zbtb32,
Zbtb34, Zbtb35, Zbtb37, Zbtb38, Zbtb39, Zbtb4, Zbtb40, Zbtb42, Zbtb43, Zbtb44, Zbtb45, Zbtb46, Zbtb48, Zbtb5, Zbtb6, Zbtb7a, Zbtb7b, Zbtb7c, Zbtb8a, Zbtb8os, Zbtb9, Zc2hc1a, Zc3h10, Zc3h11a, Zc3h12a,
Zc3h12c, Zc3h12d, Zc3h13, Zc3h14, Zc3h15, Zc3h18, Zc3h3, Zc3h4, Zc3h6, Zc3h7a, Zc3h7b, Zc3h8, Zc3hav1, Zc3hav1l, Zc3hc1, Zcchc10, Zcchc14, Zcchc17, Zcchc2, Zcchc24, Zcchc4, Zcchc7, Zcchc8, Zcchc9, Zcrb1,
Zcwpw1, Zdhhc12, Zdhhc13, Zdhhc14, Zdhhc17, Zdhhc18, Zdhhc19, Zdhhc2, Zdhhc20, Zdhhc21, Zdhhc23, Zdhhc3, Zdhhc4, Zdhhc5, Zdhhc6, Zdhhc7, Zdhhc8, Zdhhc9, Zeb1, Zeb2, Zer1, Zfand2a, Zfand2b, Zfand3, Zfand5,
Zfas1, Zfat, Zfc3h1, Zfhx2, Zfhx3, Zfhx4, Zfp1, Zfp1008, Zfp101, Zfp106, Zfp109, Zfp111, Zfp112, Zfp113, Zfp114, Zfp119a, Zfp12, Zfp128, Zfp14, Zfp142, Zfp143, Zfp146, Zfp148, Zfp160, Zfp174,
Zfp180, Zfp184, Zfp189, Zfp2, Zfp202, Zfp207, Zfp212, Zfp213, Zfp217, Zfp219, Zfp229, Zfp236, Zfp239, Zfp24, Zfp248, Zfp251, Zfp260, Zfp263, Zfp276, Zfp277, Zfp28, Zfp280b, Zfp280c, Zfp281, Zfp286,
Zfp287, Zfp292, Zfp296, Zfp316, Zfp318, Zfp319, Zfp326, Zfp334, Zfp335, Zfp341, Zfp346, Zfp354a, Zfp354b, Zfp354c, Zfp36, Zfp362, Zfp365, Zfp366, Zfp367, Zfp36l1, Zfp36l2, Zfp37, Zfp382, Zfp383, Zfp384,
Zfp385a, Zfp386, Zfp395, Zfp397, Zfp398, Zfp407, Zfp408, Zfp41, Zfp410, Zfp422, Zfp423, Zfp428, Zfp438, Zfp444, Zfp446, Zfp449, Zfp451, Zfp454, Zfp456, Zfp46, Zfp462, Zfp467, Zfp472, Zfp473, Zfp488,
Zfp503, Zfp511, Zfp512, Zfp512b, Zfp516, Zfp518a, Zfp518b, Zfp52, Zfp521, Zfp523, Zfp524, Zfp526, Zfp532, Zfp54, Zfp541, Zfp553, Zfp563, Zfp566, Zfp568, Zfp57, Zfp574, Zfp575, Zfp583, Zfp592, Zfp593,
Zfp593os, Zfp595, Zfp597, Zfp60, Zfp607b, Zfp608, Zfp609, Zfp61, Zfp617, Zfp618, Zfp619, Zfp62, Zfp622, Zfp623, Zfp628, Zfp629, Zfp637, Zfp638, Zfp639, Zfp64, Zfp644, Zfp646, Zfp647, Zfp652, Zfp653,
Zfp654, Zfp655, Zfp658, Zfp661, Zfp663, Zfp664, Zfp667, Zfp668, Zfp672, Zfp683, Zfp688, Zfp69, Zfp691, Zfp692, Zfp696, Zfp703, Zfp706, Zfp707, Zfp710, Zfp715, Zfp719, Zfp74, Zfp740, Zfp747, Zfp748,
Zfp764, Zfp764l1, Zfp771, Zfp773, Zfp777, Zfp784, Zfp790, Zfp800, Zfp809, Zfp810, Zfp819, Zfp82, Zfp821, Zfp827, Zfp830, Zfp839, Zfp846, Zfp850, Zfp865, Zfp866, Zfp867, Zfp868, Zfp871, Zfp879, Zfp882,
Zfp9, Zfp91, Zfp93, Zfp932, Zfp935, Zfp94, Zfp940, Zfp948, Zfp950, Zfp952, Zfp954, Zfp956, Zfp957, Zfp961, Zfp963, Zfp974, Zfp981, Zfp982, Zfp983, Zfp998, Zfpl1, Zfpm1, Zfpm2, Zfr, Zfr2,
Zfyve1, Zfyve16, Zfyve19, Zfyve21, Zfyve27, Zfyve28, Zgpat, Zgrf1, Zhx1, Zhx2, Zhx3, Zic5, Zim1, Zkscan14, Zkscan16, Zkscan17, Zkscan2, Zkscan4, Zkscan5, Zkscan6, Zkscan8, Zmat3, Zmat4, Zmiz1, Zmiz2,
Zmym3, Zmym4, Zmym5, Zmym6, Zmynd10, Zmynd11, Zmynd19, Zmynd8, Znfx1, Zng1, Znhit1, Znhit2, Znhit3, Znhit6, Znrd2, Znrf1, Znrf2, Znrf3, Zp1, Zp3, Zpbp, Zpbp2, Zpld1, Zpld2, Zpr1,
Zranb1, Zranb2, Zranb3, Zrsr2, Zrsr2-ps1, Zscan12, Zscan2, Zscan20, Zscan22, Zscan29, Zswim2, Zswim3, Zswim4, Zswim5, Zswim6, Zswim8, Zswim9, Zup1, Zw10, Zwilch, Zxdc, Zyg11b, Zyx, Zzef1, Zzz3

Transcription factor: Ebf1 (early B cell factor 1)
